epithelium development
Gallus gallus, Gene Ontology annotations

The process whose specific outcome is the progression of an epithelium over time, from its formation to the mature structure. An epithelium is a tissue that covers the internal or external surfaces of an anatomical structure.

Identifier: GO:0060429
Parent terms: is a tissue development; is a animal gross anatomical part developmental process
Child terms with annotated genes: neural plate development (2); morphogenesis of an epithelium (150); endothelium development (41); retinal pigment epithelium development (4); neural tube development (37); epithelial cell differentiation (203); embryonic heart tube development (26); oviduct epithelium development (1); pericardium development (8); lung epithelium development (5); somite development (32); renal tubule development (35); otic vesicle development (3); kidney epithelium development (55); ureter urothelium development (2); skin epidermis development (12); epithelium regeneration (2)
Aspect: biological process
Further genes annotated only to more specific terms: 357
Evidence codes: IBA biological aspect of ancestor; IEA electronic annotation; ISS sequence or structural similarity

Genes annotated directly (2):
- LHX1 (LIM homeobox 1): involved in, IEA; ISS
- SPINT1 (serine peptidase inhibitor, Kunitz type 1): involved in, IBA

Genes annotated directly: involved in, IEA (5):
ASCL4, CDHR2, FAT4, FOXJ1, LRP2
